# GAGGCAU

Organism: Gallus gallus
Source: miEAA, miRBase Seed family mature

microRNAs (2):
gga-miR-6579-3p, gga-miR-202-3p
